# ZNF506 (zinc finger protein 506)

Organism: Homo sapiens
Source: ChEA3 tissue library, fibroblast
Content: genes co-expressed with the factor in samples of this tissue

Co-expressed genes (300):
RPS6KA5 ZNF891 CNR2 CCR4 CA5A KLRD1 ZNF527 HIF3A SLC29A4 HLA-DQA1 ZDHHC15 PGBD4 ZNF397 XKR4 RP11-307A17.2 IKZF3 KCNB1 MARVELD3 TRIM72 MGAT4C EFCAB11 PDE11A ZNF70 ZNF26 FAM221A
RAD51C PCDHA4 TIPE1 RP11-10O17.1 KLHL33 STARD9 ZNF268 REXO1L1P PCDHB1 ZBTB25 DNASE1 ERCC4 RBM22P2 ANKRD36BP2 SH2D3A ZNF578 TRIM41 FFAR2 KIAA1210 PIAS2 RP11-111M22.2 LLNLF-187D8.1 KCNMB1 ZNF320 GPALPP1
CCDC122 ATP6V0A2 TTC7B ZNF652 NPFFR1 ZNF793 ZBTB8A PGM5P2 ZSWIM1 ZNF383 UNC80 KYNU ZC3H11D CHST12 ZNF333 MOGAT3 ZNF100 MYLK3 ZNF556 HINFP U2AF1L4 TNFRSF9 C4orf36 HTN1 RP11-473P24.2
ASRGL1 PRRG4 ZBTB8B TIAL1 SPATA17 ACOT11 CHST6 UBTFL9 C16orf54 TIMM50 ATP10B TOX4 STRIP2 RNFT2 MPV17L MTHFD2P1 LRRC57 GPLD1 PCDH9 IGSF6 TSLIG3C LRRC37A RAD52 CRPPA CCDC125
RP5-994D16.11 DMAC2L ANKS1B BCDIN3D CD226 NKAP DCUN1D3 HERC2P8 HERC2P5 ZNF419 EYS CCDC30 CACNA1D INO80C SUZ12P1 INTU ZNF562 RSRC1 MPZL3 SULT1A1 ZNF570 SLITRK5 ACSF3 RP11-93O17.2 RHD
MIA2 HMGN1P14 C4BPB TRPM4 ZNF778 RRN3P3 CNKSR3 CYP3A5 LANCL3 FBXO48 RP11-113I24.1 GPATCH2 SLC36A2 PTGIR ZNF546 GPR85 RDH13 PPIL6 TOGARAM2 EFR3B NIBAN3 GALR1 FGF8 LIPH DPP6
USP49 ZNF519 PRKN SPN NEK5 ARID3A RP11-503N18.5 TNFRSF13C KIF6 ACACB PAK3 GADL1 KCNJ3 C2orf81 TMEM68 UNC13C FAM227A CFAP107 PPM1N L2HGDH KCNJ15 MS4A2 SLFN12L ABHD18 DCDC1
RP11-153M7.3 MDM4 CRX H2BC26 MORN3 CNKSR2 ZNF713 SYT14 HAUS5 CCDC180 ZBTB20 RBFOX3 SRCIN1 SYTL1 CFAP92 MS4A10 ELAPOR1 ELAVL3 HNRNPA1P40 ZYG11A BTBD7P1 CFAP69 ZNF200 RP11-43P5.1 MCF2L2
SCUBE1 HNRNPA1P54 EMP2 TNRC6B GPR35 ZNF8 SHOX OTUD7B NOS1 METTL21A GPR157 RBM23 TRIM73 TTC39C CATSPERG FGF18 TCAF2 ASPA ICA1L CELF4 RPGRIP1 HSP90AB7P DAAM1 TRIM38 LINC02210
SLC3A1 ZNG1E ARHGEF26 METTL2A MRPS17P1 ZNF674 AL023806.1 ZNF670-ZNF695 CFAP157 PDZD7 FBXL17 SRGAP1 GNRHR2 ADNP PARP15 ZKSCAN3 ANKS4B DOCK8 BORCS8 RNF125 SPATA6L HOMER2 PTAFR MTO1 KLHL30
CTD-2521M24.4 CTD-2369P2.10 MON1B AP1M1 NOPCHAP1 CDKAL1 HELB PCDH17 DNAAF1 TCF23 ZNF844 FMR1 HAMP PER2 MEIOC RP11-617J18.1 GRM3 SACK1F SLC26A4 ITGAX CARD8 ASB3 FRRS1L IYD MYH7B
FAM228B WNT3 XKR9 C15orf40 DR1 DHODH NCMAP ANKLE1 NOCT NUGGC FSIP2 RREB1 SFI1 GCNT3 GDPGP1 PSPN C10orf67 MYOG CLEC7A XPNPEP3 GYG2P1 METTL16 PTGES3L AMER3 KIN
